long-chain fatty acid transmembrane transporter activity
Pseudomonas aeruginosa PAO1, Gene Ontology annotations

Enables the transfer of a long-chain fatty acid from one side of a membrane to the other. A long-chain fatty acid has an aliphatic tail containing 13 to 22 carbons.

Identifier: GO:0005324
Parent terms: is a fatty acid transmembrane transporter activity
Child terms with annotated genes: long-chain fatty acid transporting porin activity (3)
Aspect: molecular function
Evidence codes: IBA biological aspect of ancestor

Genes annotated directly (1):
- atuH (long-chain-acyl-CoA synthetase): enables, IBA

Further genes annotated to more specific terms (3):
- PA4589 (hypothetical protein)
- PA1764 (hypothetical protein)
- PA1288 (hypothetical protein)
